Organism: Homo sapiens
Source: Harmonizome dataset Pathway Commons Protein-Protein Interactions
Set type: interacting protein
Association: protein-protein associations from low-throughput or high-throughput protein-protein interaction data
Measurement: association by data aggregation

Genes (371):
SLC25A11, NTPCR, POLD1, KPNA3, NCBP1, CYFIP2, ALMS1, AP2M1, PARD3, SLC25A6, EIF4E, RPL14, LAS1L, SLFN5, ATP5PO, UBC, SNUPN, U2AF2, ABCE1, RNPS1, MPHOSPH9, RNF20, RPL24, PHLDB2, SRSF9,
HECTD1, RBM8A, HNRNPR, ATP2A2, SRSF7, WASF2, NUP43, CAMK2G, MCM3, OFD1, MOCS3, DHX38, SRRM1, CCT3, GYG1, NUP155, UPF3B, ACTR1B, TOR1AIP1, KPNA2, LDHAL6A, EED, RPS27, EIF3G, USP12,
SIPA1L1, MOGS, CPSF2, MMS19, SDF4, STXBP4, SRSF1, LDHB, PIK3C3, NOTCH2, ATP5F1A, TANC2, CTNNB1, NCLN, SNRPD2, NUP88, GEMIN7, RBM39, SLC25A1, RANBP2, VPS18, NOTCH1, SNRPE, DISC1, SLC1A5,
SLBP, PDHA1, SRSF11, MSH2, NEK9, NUP188, PAIP1, PYGL, POM121, DOCK7, TGFBRAP1, GYS1, USP47, PKP4, LRRC47, MAGED2, SNRPF, RPS15A, NUP62, IPO8, USP19, MAGED1, RPS11, TUBG1, RO60,
AP3B1, RUBCNL, HELLS, SUCLG2, UCHL5, CKAP5, RASAL2, LRPPRC, ACLY, KPNA5, THOC1, HSPB1, PCNA, SEC13, ANAPC1, LBR, SRSF5, DDB1, VPS33A, FKBP8, PSMD2, YWHAE, COX6C, PTPRA, CBR1,
SRSF6, SLC25A4, SMN2, WDR20, CEP295, KPNA4, HACD3, CDK1, PHB1, GEMIN5, UNC45A, APC, TNPO3, GEMIN6, WDR6, ELP1, RANGAP1, IPO5, PRPF6, ALYREF, AMOTL2, TNRC6B, PCM1, PALS1, TMEM33,
MYO1C, KPNA1, PKM, NEURL4, SMAP1, GCN1, WDR5, RPLP0, SPNS1, ALDH8A1, EDARADD, TP53, MYO1B, CCNB1, PHLPP1, RPL3, PIK3R4, RPL23, KIF2A, CUL3, LGALS3BP, HMOX2, NINL, PHAX, GTF2I,
RPL11, COPG2, RPS2, DFFA, CSE1L, BAG2, PSMD6, DHX8, KPNB1, PASK, PPFIA1, RPS20, MYL1, LRRK2, NUCLEOLIN, URM1, MIA3, ACSL4, SRSF3, PARK7, RAN, SAMHD1, RPS7, SNRPB, WDR48,
DPM3, EEF2, BRCC3, RPS14, AFG3L2, EEF1G, DDX20, AIFM1, RPS16, ANAPC5, SNRPG, ESPL1, NEK6, PTGS2, EIF3L, ATAD1, TRAP1, IGKC, SSR4, CCNB2, CDC42EP1, CALM1, ENTR1, SEH1L, TOP2B,
RPS5, NOMO2, GCKR, SRSF4, PPFIBP1, NAT1, NEK7, DDX6, UVRAG, SLC25A22, SIPA1L3, AHCTF1, SRSF2, UBD, NUP93, GEMIN2, DIS3, HERC2, RPS8, NUP133, SEC61A2, MTHFD2, ACTA1, SEC61A1, NUP98,
SF3B3, NSUN2, PYGB, MAGOH, CNTROB, AGO2, RPS4Y1, CYFIP1, NDUFB4, ACSL5, CALML5, SENP3, SEC16A, MSH5, TRIM27, IGHA1, NUP85, H2AC19, RAD51AP1, EFTUD2, BECN1, PGM3, CNP, NUP35, DNAJA1,
HK1, ERC1, IQGAP3, PYCR1, ACADSB, CCDC77, SPTLC1, DIAPH1, NCBP2, TUFM, RPS19, LZTS2, PHLPP2, SNRPD3, DDX5, RACK1, CEP72, RPL12, USP39, FARSA, CEP85, CEP89, PFKP, MYO1D, SRPRB,
GEMIN4, NXF1, ACTG1, NUP205, CPSF3, MPDZ, BAG5, H2BC3, TCHP, YME1L1, MYL6, RPL23A, RPL10A, NUP37, COQ8A, COPE, SFXN1, AMER1, SLC25A5, USP54, PSMC6, WASF1, CPSF1, TRIM21, SF3B2,
SAAL1, DDX3X, PTCD3, SERBP1, LDHA, RPL13, SART3, LATS2, HNRNPH3, CDC40, AMOTL1, DMWD, AP1G2, EXOSC1, U2AF1, VPS4A, KIF5B, PATJ, RUBCN, RPS3, USP15, TUBA1A, CCT5, RPL19, CTU1,
CLPB, CEP192, RPS23, DHX16, CCDC88C, IQGAP2, KHSRP, CDK2, NUP107, RPS3A, PSMD5, STAG2, GCK, XPO1, SIRT7, RGPD4, UBE3C, PPP2R2D, SNRPD1, TRIM37, MMP2

Set: NUP160
nucleoporin 160kDa. NUP160 is 1 of up to 60 proteins that make up the 120-MD nuclear pore complex, which mediates nucleoplasmic transport.[supplied by OMIM, Apr 2004] (NCBI Entrez Gene Database, 23279)
Link: http://www.ncbi.nlm.nih.gov/gene/23279
